Organism: Homo sapiens
Source: MSigDB 2026.2.Hs, GO biological process

Members (16):
- AURKB (aurora kinase B)
- BAX (BCL2 associated X, apoptosis regulator)
- BCL10 (BCL10 immune signaling adaptor)
- BCL6 (BCL6 transcription repressor)
- BTK (Bruton tyrosine kinase)
- CD74 (CD74 molecule)
- FNIP1 (folliculin interacting protein 1)
- FOXP1 (forkhead box P1)
- IL10 (interleukin 10)
- IL2 (interleukin 2)
- IRS2 (insulin receptor substrate 2)
- MIF (macrophage migration inhibitory factor)
- NFKBIZ (NFKB inhibitor zeta)
- NOC2L (NOC2 like nucleolar associated transcriptional repressor)
- ORMDL3 (ORMDL sphingolipid biosynthesis regulator 3)
- TNFRSF21 (TNF receptor superfamily member 21)

Set: GOBP_B_CELL_APOPTOTIC_PROCESS
B cell apoptotic process
Exact source: GO:0001783
